Organism: Homo sapiens
Source: Rat Genome Database disease ontology annotations
Evidence codes: IAGP association of genotype and phenotype

Genes annotated directly (1):
- CLRN1 (clarin 1): IAGP from ClinVar; IAGP from OMIM; IAGP from ClinVar PMID:11524702; 3 more

Disease: retinitis pigmentosa 61
A retinitis pigmentosa that has material basis in mutation in the CLRN1 gene on chromosome 3q25.
Identifier: DOID:0110373
Synonyms: RP61
Parent terms: is a retinitis pigmentosa
